# mmu-miR-362-3p

Organism: Mus musculus
Source: Enrichr library miRTarBase 2017
Set type: experimentally supported targets of a microRNA
Resource: http://mirtarbase.mbc.nctu.edu.tw/

Genes (530):
Aak1, Abca6, Acot11, ACSM2A, Acvr1b, Adamts4, Adamts9, Adcyap1r1, Adig, Adm, Akap10, Akap5, Alkbh1, Alkbh5, Als2cl, Amotl1, Ankfy1, Ankle1, Anln, Aoc2, Aplnr, Apol8, Appl1, Arf3, Arfrp1,
Arhgap12, Arhgef15, Arl14epl, Arl4c, Arl5b, Arl8a, Armc2, Asxl2, Atg10, Atosb, Atp6ap1, Atpaf2, Atxn1, Atxn7, Azi2, B3gnt2, Bahcc1, Baz2a, Bbc3, Bbip1, Bcl2l11, Bcl2l15, Bloc1s3, Bltp3b, Bmp6,
Bpifc, Bsn, Btbd16, Btn1a1, Btnl9, C11ORF96, C16ORF52, C16ORF70, C1ORF146, C2cd4c, C2ORF80, Cadm2, Cadm3, Capza1, Cbln3, Ccdc169, Ccl28, Ccnd1, Ccpg1, Cct7, Cd3d, Cdc14a, Cdc37, Cdk12, Cebpa,
Celf3, Cep170b, Cep76, Chek1, Chic1, Chlsn, Chrna1, Clec7a, Cnr1, Comp, Comt, Cops7b, Crim1, Cry2, Csnk1e, Csrnp3, Cst6, Ctif, CTSV, Cxcl5, Cyb5r1, Cytip, Dagla, Dcaf10, Dcaf17,
Ddit4l, Ddx55, Decr1, Dennd4a, Dennd4b, Desi2, Dffb, Dhx37, Dis3l, Dnajb1, Dnajb4, Dnajb6, Dph5, Drc5, Dtna, Dusp18, Dusp9, Dzank1, Dzip3, E2f1, Edaradd, Edem3, Efnb2, Egln2, Ehhadh,
Eif2s1, Eif4e, Eif4e2, Endov, Enpp4, Entrep2, Epha4, Erc1, Ercc6, Ermp1, Ets1, Evi2b, Eya1, F2rl1, Faf2, Fam107a, Fam168b, Fam227a, Fam228b, Fam53c, Fam78b, Fat3, Fbxl14, Fbxl17, Fech,
Ffar3, Fgf5, Fhip2b, Fign, Fndc1, Fndc3a, Fndc8, Fosl2, Foxf2, Foxj3, Frat2, Frmd3, Gabpb1, Gcnt4, Gfod1, Ggcx, Ghdc, Glod4, Gmeb1, Gnb4, Golm2, Gpd1l, Gpi1, Gpkow, Gpr146,
Gpr20, Grb2, Grik3, Grin2b, Gsk3b, Gtf2h2, Gxylt1, H1f3, Haus2, Hecw1, Hemk2, Hif1an, Hivep3, Hk2, Hnrnpd, Hook3, Hs3st3b1, Hsd17b3, Ids, Ifnar1, Ifnlr1, Igf1, Ikzf2, Il15ra, Il17ra,
Il17rd, Il18r1, Il21r, Inka2, Insig2, Ints6, Ints8, Irak4, Irf9, Irgq, Itgb3, Itpripl2, Itsn1, Jag2, Kcnc1, Kcnj5, Kctd11, Kdm7a, KIAA2026, Klf8, Klhl13, Klhl31, Klk8, Larp1, Ldb3,
Ldlrad3, Lhfpl3, Lifr, Lin28a, Lin28b, Llgl1, Lmx1a, Lonrf1, Loxl2, Loxl3, Luc7l2, Lzts3, Madd, Magec2, Magt1, Map2k7, Map3k7, Mast3, Mast4, Mavs, Mcam, Mcph1, Mdga1, Mef2a, Mkx,
Mlxip, Mmp12, Mms22l, Mpp2, Mpv17, Mrap2, Mrpl35, Mrps24, Msr1, Msx2, Mtcl2, Mtfmt, Mtfr2, Mtpn, Mtus1, Mtx3, Mylk, Naa15, Nacc2, Nbeal1, Ndrg2, Ndufc1, Nell2, Nfatc2, Nfatc4,
Nfe2l1, Nhlrc4, Nipal3, Nkiras1, Nkx1-2, Nol9, Nom1, Nphs1, Npy1r, Nrg3, Nudcd3, Nufip2, Nup133, Nup93, Oas3, Ociad2, Otog, P2ry2, Pak6, Pakap, Pappa, Pard6b, Parn, Pbld1, Pbx2,
Pcdh15, Pcgf2, Pck1, Pde4dip, Pfas, Pgbd1, Pgm2l1, Phactr2, Phkg1, Phox2b, Phtf2, Pias1, Piga, Pigyl, Pik3r1, Pkp1, Pla2r1, Plag1, Plau, Plcl1, Plekha2, Plekhg3, Plxna4, Pnma2, Pnrc2,
Pofut1, Polr3k, Pou3f3, Ppm1f, Ppm1k, Ppp1r14c, Ppp1r2, Prkab2, Prkcd, Prmt8, Prpf18, Prps2, Prr11, Prr5, Prr5l, Prrg3, Prrg4, Prrx1, Prss22, Ptcra, Pter, Ptp4a2, Ptpn3, Ptprk, Pttg1,
Tns1, Rab3c, Rab3ip, Rabgap1, Rad51d, Rad54l2, Ranbp3l, Rap2b, Rassf10, Rbbp8nl, Rbm34, Rbm48, Reep4, Rgl1, Rgs20, Rictor, Rmi2, Rnasel, Rnf152, Rnf157, Rpf2, Rpp14, Rraga, Rsf1, Rtf1,
Rufy2, Rwdd4a, Scg2, Scrt2, Septin11, Septin3, Serpinb8, Set, Sgms1, Shisal1, Shroom1, Sin3a, Six4, Slamf7, Slc10a2, Slc11a1, Slc11a2, Slc12a2, Slc16a10, Slc17a5, Slc17a8, Slc25a46, Slc25a51, Slc41a3, Slc43a2,
Slc6a17, Slc6a8, Slc7a11, Slc7a14, Slc8a2, Slfn5, SLX1A, Smad2, Smarca4, Smg7, Soat2, Sort1, Spag7, Spata13, Spc24, Spg7, Spta1, Srek1, Srgap2, Srp72, Ss18l1, Ssr1, St3gal5, St6galnac1, St6galnac5,
Strbp, Stx17, Stx1b, Stxbp2, Stxbp6, Synj2bp, Synpo2l, Synrg, Syt12, Syt2, Sytl4, Tagap, Tas1r3, Tbc1d13, Tbc1d22b, Tbc1d24, Tbl1xr1, Tbx20, Tbx4, Tcf12, Tcf3, Tcf4, Tdrd1, Tent5a, Thsd4,
Tll1, Tlr6, Tmbim1, Tmc7, Tmem121b, Tmem151b, Tmem178b, Tmem196, Tmem201, Tmem220, Tmem252, Tmem26, Tmod3, Tmprss13, TNFRSF10A, Tnfrsf11a, Tnrc6b, Tns3, TPTE2, Trappc9, Tril, Trim25, Trim36, Trim44, Trim5,
Trim62, Trim71, Trpc6, Ttc19, Ttll1, Tyw1, Ubac1, Ube2v2, Ubn2, UGT2B7, Ulk3, Unc5a, Unc5c, Usf2, Usp27x, Utp6, Vangl2, Vegfa, Vps4b, Wars2, Wfs1, Wwp2, Xiap, Xk, Yipf6,
Zbtb10, Zbtb34, Zbtb39, Zbtb42, Zbtb7b, Zc3h12d, Zc3hav1l, Zdhhc3, Zdhhc5, Zdhhc7, Zfand5, Zfhx3, Zfp12, Zfp128, Zfp326, Zfp354a, Zfp462, Zfp516, Zfp618, Zfp827, ZNF169, ZNF25, ZNF267, ZNF408, ZNF446,
ZNF648, ZNF669, ZNF839, Zxdc, Zyg11b
